Set: dorsal raphe nucleus
Species: Homo sapiens
Database: Harmonizome dataset Allen Brain Atlas Prenatal Human Brain Tissue Gene Expression Profiles
Description: A large raphe nucleus extending from the anterior part of the pons through the mesencephalon; its neurons are serotoninergic. (BRENDA Tissue and Enzyme Source Ontology, BTO_0002434)
Set type: tissue
Association: gene-tissue associations by differential expression of gene across tissues
Measurement: gene expression by microarray

High expression (1139):
GCH1, TSLP, GUCA2A, TPH2, SLC6A4, GCHFR, OR8G2P, COL5A2, DDC, SLC17A8, SLC10A7, CRYBA2, GATA3, CHGB, EN1, MAL, TEX29, KIR2DL4, PRF1, CNP, GABRE, UBFD1, KRABD5, SLC18A2, PCDHAC2,
CAPN3, PRKN, ADRA1B, ST8SIA6, NMBR, SLC18A1, LYPD6, UGT8, MAG, FGF21, IFT56, LOC554207, IGHG4, SLC7A3, MOBP, PLCD3, ERMN, FSTL5, CCR10, HACD1, OR4X2, MBP, MGA, BTBD10, TMEM114,
OR2M7, GPR149, PRRG1, GPRASP2, INSIG1, ADGRF3, GJC2, WNT10A, FGD5, LYPD6B, OR9G9, GPRASP1, MED10, KRT9, RFPL4A, PRTN3, AMTN, ZNF619, SPATA46, MYRF, CXCL3, B4GALT4, FOXA1, CBY3, NPY2R,
KMT2D, CIMAP1D, SEMA3D, CASD1, RHBG, ERLN, AMIGO2, MIMS1, MMP21, HEPACAM2, LRIT2, FAM47B, PTS, TF, HMX2, FGF10, LRRC10, GLB1L3, XYLB, ZNG1A, HSD17B6, STARD3NL, IGSF22, CNPY1, MAP2,
SRP14, DNAJC12, ZG16B, PWWP3B, PPBPP1, NLRP9, CUL5, ELAVL2, OR12D3, SLIRP, ZNF280B, OR56A5, CHADL, SERINC4, UBE2N, RALA, CASK, PREPL, OR14A16, IP6K3, RAB18, OR2M1P, ADGRE3, SERPINB3, RPS6KA3,
DPY30, ANKRD18A, PLP1, LOC90246, SLC10A4, BTBD16, LGI3, SLAMF1, EN2, CBLN4, TSGA10IP, H4C3, NXPH2, LHFPL2, MFGE8, ZNF267, LOC100287049, APOBEC3A, SOX30, REG1B, TAC1, ZSWIM7, PNPLA4, STAT5A, PTPRH,
HTR1A, CRHR2, LOC389834, LPO, LOC284009, DDO, UGGT1, NUDT17, RIMBP2, LRRK2, OR5F1, FYTTD1, THEM6, TMPRSS3, CYP51A1, NR1H4, SCGB2A1, OR1A2, TBC1D28, KLK6, GJB1, AMHR2, TRPC2, LINC00942, TBCA,
SCMH1, C4BPA, OR52W1, ZNF25, ABCG5, MYPN, CCL16, DYNLT1, PNPLA1, MOG, OR2H1, DCSTAMP, SLC6A17, KLHDC7A, LOC388248, MARCHF1, SSX3, MYRIP, MAOA, IL12RB1, MYO7B, SIGLEC12, IRGM, CCDC170, CEACAM16,
OR6X1, SLC45A2, RBSN, PI16, PRSS47P, MBD3L3, ERC2, DEFB119, TEKT4, GHRLOS, PABPC5, LINC00654, TFF1, ZCCHC17, OVOS1P, SERPINB4, FGF7P6, NDUFAF4, TFF3, SERPINA6, PATE2, LOC100132147, UTP14C, LINC00301, CDH19,
HAO1, ANHX, COX7C, PEG3, LOC100130691, HAP1, GNB3, OR8B3, FFAR3, ODAPH, SLC36A4, C12orf75, FAM133A, WNT6, LRRC15, MTHFS, GABRP, ALDH3B2, TTC23L, SPATC1L, PAAF1, LOC145837, SH2D1A, HACD3, TINAGL1,
OR56B1, SRP19, TGIF2LY, PIRT, TBC1D15, KCNQ1DN, IL23A, SPATS1, TAAR2, HAO2, KIR3DL1, CALCR, SLC44A1, LOC414300, GPC3, OR5M9, TRPV3, DZIP3, NAT8B, SCN9A, EOGT, USH2A, UBD, KIF21A, C9orf163,
XKR6, PTGES2-DT, ASB4, C16orf86, OR6N2, LILRA4, LINC01312, PHOSPHO1, GNRHR, BPIFA1, ROPN1, DYNLL2, PATE3, LINC01249, GBE1, B3GAT2, CDC50B, FOXP4, ALG11, SCCPDH, GKAP1, GOLGA6L2, ALOX15B, VPS37D, UFM1,
MRTFB, KCNK3, IL18R1, PRAF2, GRK1, OR2T1, KLHL11, SYT1, CCDC61, ANO5, PGM5-AS1, HINT1, IFT57, HS6ST2, LOC100129831, RIOK3, SUPT7L, TREX1, TOX2, SLC28A1, ACSM2B, LINC00954, COX17, CYP26C1, GCC2,
ABCA8, GTF2H3, ALB, ATP5F1E, BIRC3, OR8U1, LINC02076, NLRP4, HPRT1, VSX2, GCM1, TRIM64EP, LOC649305, BNIP3, CIDEB, SPDYE1, SLC22A15, PXK, CFAP46, PKD2L2, ADAMTS4, STEAP2, DNAJB11, SHKBP1, FAM216A,
LINGO4, GNG13, HS6ST3, PPP1R27, TMEM126B, MGC16025, SSX9P, RBMXL3, NLRP5, PPCS, TMEM232, MAP9, FAM9B, SIGLEC6, C9orf50, MISP, CACYBP, NKX6-1, UHMK1, MGC15885, IL17D, ERAS, CPEB2, INSL5, CLRN1,
ZFAND4, WDR38, OR8H1, CHGA, ITPRID2, SYTL5, SPANXA2-OT1, SCG2, ADGRG3, IL6R, FAM43A, SEC23IP, C1orf52, MARCO, OXTR, TMPRSS9, HSPH1, WDR93, CABP5, NTN1, OLFM3, ZBTB20-AS1, OR9Q1, UBE2A, SUGT1P3,
TRIM58, PDGFA, CFAP58, GLIS2, DNAJC19, ATP5MK, C17orf75, SGIP1, TH, PCDHA13, OR6N1, ALOX15, NDUFAF7, USP51, CNIH1, SLC41A2, SLC22A20P, NORAD, CRIP1, SLC6A3, TRIM55, STRC, PAPPA, GPR78, SOX10,
TTPA, CSN1S2AP, GNA15, ADRA2B, NAALADL2, ZNF513, ZDHHC1, REEP2, GABARAPL2, PRKACA, FAM169A, FAM177A1, LINC03124, TTLL9, FOXI1, CAPZA1, TRIM60, ACTRT1, POU4F2, APOA1, COX6A2, PFDN1, FAM174A, ZNG1E, DKK2,
C10orf67, RNF2, LINC00886, KTN1, PIGA, EEF1E1, TYMSOS, DNAJB14, VSX1, NPC1, RNF144B, CDC42SE2, ADAM2, NLRP11, SOD1, HBD, CCT8L2, B3GNT6, OSBPL7, BLOC1S2, TGIF2LX, PAWR, KCNH1, SEC11C, REEP5,
PPM1A, SV2C, TAS2R40, ARLN, RXFP4, OIP5-AS1, IGSF1, HOXA-AS2, SLC48A1, ERICH3, CTCFL, CTHRC1, NEK7, SPMAP2, NOS3, SPOPL, LOC100128816, CLDN11, LRRIQ3, TMEM198B, OR1D2, IRX4, CACNA1B, TMEM277P, OR13A1,
SLC6A5, ZFAND6, PPFIA2, CLPSL1, TCHH, ADIPOQ, BPIFA3, HTR3C, C1QTNF7, CD47, KLF5, ZNF648, CAPS2, SETD9, TRPM5, MRPL52, NT5DC1, PCYOX1L, KLHL14, XK, FAM91A1, HDHD2, IRX3, ZNG1F, SERINC1,
LKAAEAR1, ACCSL, SNX10, LOC340085, TMEM215, OAZ1, BORCS7, ATP4B, S100A6, ZBTB6, EID1, MAP1B, LOC643085, KRTAP19-8, FGF7P3, CLIC5, MTX2, BEX3, MINDY2, PRKAR1A, FAM81B, ENPP7, DEMA1, CHAD, SLC25A24,
TAF13, CERT1, UQCRFS1, RAB2A, TMEM135, CBX6, ZPLD1, CMTM5, EEF1A1P24, TMEM196, NAT2, NAPG, ZNF833P, CABLES1, C16orf90, TMEM235, LCN1, CDX4, DIRAS3, RORC, TXNDC2, BICC1, LSM6, CACUL1, CALCRL,
BASP1, SLC25A25, TLE6, STRAP, RMI1, MOB4, NLRP14, DORIP1, POLR1HASP, ZNF474, DNAJC24, CFAP45, AP1S3, DCUN1D4, RPL23AP64, MAP2K4, LENEP, ZNF788P, TMEM229A, NINJ2, PNLIPRP2, OR1S2, SEC23A, VWCE, USP53,
LOC100130171, ZNF471, NDUFC1, GPAT3, NDUFA12, MRPS18C, SORCS1, KRTAP20-3, KRT28, COXFA4, ARHGAP24, FGF4, LINC01548, GRP, GTF2H2B, PCSK1, TEDAR, KCNJ16, DYNLT5, SLC6A2, TBATA, OR10H3, ENPP2, RILP, MEFV,
PADI4, AMN, FAM167A-AS1, RUNDC3B, CDKN1B, ZNF649, LRRC66, POLD4, CRNDE, CFAP144P1, GRIA4, LPCAT2, GPD2, HINT3, PTPMT1, INPP4A, PRSS2, RUSC1-AS1, CHRNB3, MYADML, NUDT21, SLC25A45, DACT3, IFTAP, MINAR1,
ARL8B, OR51S1, LIMK1, KLRC2, KTN1-AS1, RALYL, C4orf50, LHX3, SLC5A1, TCEAL8, ZNF613, LINC00839, THAP9, NR1D1, FAM229B, ADAM29, KRR1, OR2T33, KANK1, CD8B, EEF1A1P9, CD177, ARL6IP5, CABCOCO1, CD6,
FAM89A, IL22RA1, CYSLTR1, OTP, ACBD5, MRGPRX4, OVGP1, HPCAL4, STK38L, SLC6A18, PARD6G-AS1, PDLIM5, HOXD1, FAM221A, ZNF229, PEG10, WRNIP1, OR10A2, RHOF, TDH, RPAP3, TPBG, GLRX2, CLLU1-AS1, RAB11FIP1,
TBX5, AMZ2, SLAMF6, AGPAT5, PHOX2B, IL17C, NR0B2, FCRL2, MROH5, WASHC3, COX7A2, MAOB, GLRA3, SMARCA1, PIGX, EXOC3L1, OR52H1, IRX1, EREG, LRRC38, NUDT16L2P, KRTAP19-1, OR52N2, LMX1A, FAM180A,
OR8U9, CNTNAP3, CIMAP3, FLJ22184, PRKACG, PAQR8, PPP1R36, NKX2-6, DNAAF4, SLC29A4, ZNF876P, DNAJC3-DT, ATF7IP2, DRC12, OR5A1, LYSMD3, LIN54, TMEM132E, CYP4X1, BLM, SLC12A2, PLA2G10, SPATA45, NDUFB1, RRH,
SPATA42, ADAM33, RASSF8, EVI2A, CACNA2D1, ELOVL4, KCNH6, AFAP1L2, TAL1, KRTAP10-12, OR1E1, ATP13A5, KRTAP5-2, SLC2A13, TMEM17, TMPRSS7, SPESP1, FBXL17, OPA1, CALB1, SLCO1A2, PRRX1, KCNK9, MAGEB1, ZNF69,
TWIST1, VWC2L, DUSP21, FAM86JP, TRAF3IP2, DMAC2L, DNAJC25-GNG10, OR13H1, EVX1, RABIF, HCFC2, SFTPC, GFRA1, MARVELD3, ABCG8, PITX2, SIKE1, PWAR5, MYH15, SPIN4, LIN52, TNFRSF10C, SCN1A, SERGEF, CC2D2B,
KLHL33, FPGT, CFAP161, DYNLT3, RARG, LOC100287704, TACC1, VPREB3, ZFP42, PLOD2, GCSH, SPDYE5, FAH, DMWD, SIDT2, UBQLN2, LOC728392, VAT1, MICU2, HS3ST5, DUX4L15, LINC00467, AMFR, CCDC39, OCSTAMP,
PMCH, KCNT2, PRSS54, SUSD3, VSIG10L, LPIN1, CNGB1, GIT2, ANO2, CPD, CCDC158, CEACAM1, PKP1, NFU1, H1-8, NAMPT, SLC10A1, ATP6V1G1, UNC13D, GMCL2, AQP8, RWDD2B, LOC100128398, DIPK2A, JAKMIP1,
PIP4P2, CSAG3, DENND5A, RAB27B, LOC400099, ZSCAN1, FLJ34521, RGS8, PPP1R14A, SELENOF, PRSS16, RNF141, OXNAD1, LOC441528, LMBRD1, DACH1, SPATA31C1, OR10A6, OR1D4, PLAAT2, IRAK1, TRH, PIEZO2, GAL3ST2, TXLNB,
VAPA, LOC100289060, IFNA1, CACHD1, DLK1, TOX, TRIM67, NCKAP1, PAXIP1-DT, NMUR2, ARHGAP36, CACNG1, CYP4Z1, CACNA1I, SLC60A2, IL21, ACP7, C22orf39, MCHR2-AS1, SOHLH2, SFMBT2, CACNG8, DPM2, NALF1, MCAM,
PRR23A, LINC01346, MINAR2, TOGARAM2, CDYL2, ALCAM, UBR1, DGKI, MAP7D3, OR2T8, LARP4B, URAD, UBE2B, PCDHA8, USP17L25, TMEM42, GPC5, NCAM2, ACYP2, PFDN2, IRX5, RTP2, DCUN1D2, PDE4C, RXFP3,
ZMYND12, HGC6.3, OR10G2, C11orf40, CFAP299, RFK, DDHD1, SULT1A4, LANCL1, UCN3, HIGD1A, NFAM1, EIF3J-DT, ANKRD31, CNST, CPEB3, C1orf122, CT55, BMP10, DCDC1, NME3, DNAAF6, TBC1D27P, NR0B1, TFPI,
NAP1L3, CCDC181, LOC728470, USP27X-DT, SULT1A2, STMN2, ODF4, ASPH, KLHL5, LOC284412, P2RX3, HTR5A, TIMM50, TRUB1, ABCA5, CCDC187, CRPPA, ACTRT2, CCL3L1, RASL12, MIGA1, LINC00652, ACOT13, LOC401480, PCDHAC1,
GPRC5D, RWDD1, SUGT1, TIMP4, LOC442293, CYP7A1, HCRTR2, HS2ST1, TMEM190, TFPI2, CDH16, HSBP1, RGS16, CFAP68, PMCHL2, OR2A14, MRPL2, NBL1, BEX5, VKORC1L1, ACAN, CXorf58, ANKRD33, MET, OR10K2,
EVPLL, SLC22A31, FA2H, MAGEL2, MYEOV, TMEM161B, ZDHHC19, TTC39A, GGT3P, TMCO2, ADAD2, PAGE4, FGF16, FBXO25, RAPSN, ZDHHC24, KRTAP5-11, ERCC6L2-AS1, PSMD10, CD1D, FAT3, KRAS, KLRC1, TTC29, UBL3,
DYSF, OR10Q1, ESPN, ARL5A, MYL6, LRRIQ4, RET, MED12L, PLCB4, C1QTNF12, MGC16275, GCNT3, IQCF3, IQCH, LINC03122, BRF1, NDST4, OR52L1, KRTAP11-1, SLC49A3, GABRR1, AHI1, SRPK2, IMMP1L, XCR1,
POU2F2, FCAR, GPR45, STEAP4, C5orf47, RTL9, CD36, HOXD13, NUPR1, CCDC125, LGI2, ABCC11, GPR31, OPRL1, PRDX3, DBX2, LPAR6, SLC46A2, MLF1, UTS2, OR5H6, NEIL2, F2, POU5F2, CFH,
CPB1, RIPPLY1, CLDN12, CATSPERE, S1PR1, MFRP, SPAM1, PIGK, BHLHA15, PROM2, SLC16A3, COX6C, STK32A, HTR1D, BTBD19, PPIG, KIT, CDC42BPA, TRPV2, SUB1, LINC00319, ZNF671, C5orf58, C12orf76, IRX2,
RHBDD3, NTMT2, ZDHHC15, MIOX, ELP6, AP3S1, ERN2, LOC100128164, GSTCD, ZNF731P, DMRTC1, COL7A1, TAF8, KCMF1, TBC1D24, SERPINA5, SPEF1, ELOVL7, SLC9A6, LACTBL1, SHISA6, LSM1, TSPAN32, SSTR4, IKZF1,
CFAP276, PLAG1, BCAS1, TMSB10, CCDC62, CHIC2, CFAP144, LHFPL5, NPBWR2, CLEC14A, ODF2L, RRM2B, WNT8B, NEK1

Low expression (459):
PCDHB18P URGCP PPP1R15B LOC493754 NPR2 PUS1 EP400 PHLDB1 AGPAT4-IT1 F11R MCCC1 PCDHB16 ATXN7 STK4 ZNF2 RDH5 FUT4 EXOC6 ZNF354B DDOST VARS2 ZSCAN2 KRABD4 VAPB OBSCN-AS1
SETDB1 PHC3 PTPN2 WDR59 ZNF586 SUV39H1 WDFY2 DDX56 COA1 E4F1 LINC02901 GCN1 TSKU TINF2 EIF2AK1 TRMT10B POGZ DET1 LOC100506282 GMPPB VPS37C PPRC1 LCOR METTL16 SNORA70
DIDO1 TTLL12 QRSL1 C1orf159 MARS2 ABCB8 SND1-IT1 SEC31B DDX39B ATP11C NSD1 ALMS1 TRAF6 PI4KAP2 CSKMT ENTR1 NEDD9 OSGEPL1 C8orf58 SMC1A HIRIP3 FAM193A MEPCE ACOX1 TMEM86A
LOC100294391 TTC21A PRRC2B AFG3L1P SNORD14E PRPSAP1 SPRYD4 PRMT5 ZNF133 SFMBT1 ZNF282 RRP8 ABT1 ALMS1P1 QARS PRPF3 MKNK2 CTBP1-DT NELFCD XRRA1 LOC100272217 POLR1E SHE NOB1 RPIA
NFATC3 ZNF45 VPS37A ZNF514 CRTAP ZNF532 RPAP1 TKFC LIPE B3GALNT2 ZNF383 NINL AFAP1 MCRS1 MAPKAPK5 EIF3L TARDBP USP3 TXNL4B ZNF454 SMYD4 INTS11 SAP130 STAG3L2 EFCAB5
TCF12 RPUSD2 MRPL10 LOC644083 FLACC1 ZNF410 SAMD4B ZNF605 SIRAL1 DGAT1 WDR33 RMND5B KLF11 METAP1D RPN2 PAF1 PIGL CDC123 KPNA5 TCF15 TMEM186 DNAJC17 WRAP73 ZNF407-AS1 HINFP
ITIH4 BRME1 GAPDH BST1 SKIC2 SPMIP10 PPIL2 SEC22A NUP85 DUS4L MAZ DNAL4 DCLRE1A CNOT4 RBM19 ABCF2 EXD2 IGLL3P RCC2 UBE3B PHACTR4 KAT8 MEAK7 SKIC3 ERGIC3
PRX AAAS CDK5RAP3 RPRD1B POU5F1 TRIM45 ASTE1 POGK MRRF HDGFL2 RBM4B TRAPPC3L NOA1 ALKBH4 PCDHB9 ANKFY1 ZNF862 ZNFX1 POLH BRD1 ABL2 NSMAF STRADA DKFZP586I1420 OMA1
EIF2B5 SMG8 ELP3 P3H1 ANGEL2 MRPL16 P3H3 RBMX2 IFRD2 MLLT6 YIPF1 FBXL12 BSDC1 SRGAP1 PSMG3-AS1 MBTD1 SEC14L1 GABRA6 KDM3B TBL3 TTN VWA2 AIMP1 THAP3 LOC441124
DDX42 CNEP1R1 WRAP53 ST3GAL1 WDR91 AGAP11 ARL15 IFT43 NOC2L TNPO3 MGC27345 ARID1A NIP7 C19orf44 UBAP2 LOC100129138 VPS33B IFFO1 EIF3F TBC1D8B KLHDC4 LOC646670 LRRC37A4P COPG2 LHX6
ULK4 LYG2 ERCC5 EIF4H DPH2 RGL2 ZDHHC7 TOPBP1 TBCK H2BW2 C1S POLR3A APC2 ZMYM5 SYTL3 ACTR1B DENND4A DCAF1 SMG1P7 FIZ1 DSE STARD3 NAT10 LOC730234 MT4
GON4L LOC646903 CALML6 VPS45 AKAP8 SRGAP3 BCDIN3D PHF20 NASP DAZAP2 TNN MOB2 TFIP11 TMEM138 EIF3LP3 TMEM203 CEP162 ITPKA NRDE2 PDSS2 ZXDC EIF4EBP2 MKS1 NCOA1 DCPS
ALG1L1P MYCL USP42 AATF CEP78 KMT2B ELOVL2 PCNX1 LAT STARD7 RPL4 SMG1 G6PD TRANK1 TWNK SETP10 DERL1 CCDC22 TASP1 POLA1 PGD LOC100289026 PCDHB8 ANKRD44 C6orf89
POM121L1P SUPT16H PRKDC ZNF14 CXorf38 CDK5RAP1 CHRNA9 FOXJ2 BLTP2 PROSER1 MIR124-1HG MMP14 ZNF235 PIGN PIK3R2 LAMP1 TERF2 PRORP RICTOR ZNF721 DDX39A RPA2 WDR5B ITSN1 MED16
PWP2 FCGBP TMEM41A ZNF600 NHEJ1 FKBPL TAMALIN PM20D1 POLG HILPDA COPA ZSCAN5A OTUD4 PRPF8 ING1 DCLRE1C DDX47 ZNF608 UBXN2A IGDCC3 CHRDL1 EPS15L1 STK38 LATS1 GABPB1-AS1
ZNF552 EMC3-AS1 METTL23 GPCPD1 DNAJC28 CHST10 TAT PRPF19 MAN2C1 CIAO3 DLGAP4 RPL6 TEX14 ATIC BTRC AXIN1 CLEC16A CTDNEP1 CELSR2 ZNF286A LOC100131510 GFPT2 SUN1 MYOZ1 PIK3C2B
USP49 RCC1 WDR18 PCNT EMC8 ZNF234 IGLL1 AHDC1 BANP EIF4B SUGP1 LOC391322 LOC390282 NPIPB15 NUP153 FOXN3 SULT1C3 MRPS2 DLX1 ACKR1 SPATA1 PLCXD1 TSEN54 JMY MTRF1L
KLHL20 EXT1 IL32 KCNH8 CLMP PDCD11 LOC100130507 PRECSIT BAP1 DAGLB MRPL43 RAD23B MEX3C GTPBP10 METTL13 CYB561A3 HNRNPLL TBC1D23 PPIH TAFAZZIN ADAMTS16 METAP1 MCM3AP ACSL5 NUP93
IQCC TNNI2 RFT1 ABHD13 NCAPD3 OR7G1 C1QTNF8 RSL1D1 PCOLCE
